Impaired Spatial Learning MP:0012307
Mus musculus, Enrichr library MGI Mammalian Phenotype Level 4 2024

Set type: genes associated with a phenotype
Resource: http://www.informatics.jax.org/

Genes (81):
- Gpr83 (G protein-coupled receptor 83)
- Uqcrc1 (ubiquinol-cytochrome c reductase core protein 1)
- Nfix (nuclear factor I/X)
- Arx (aristaless related homeobox)
- Scn1a (sodium channel, voltage-gated, type I, alpha)
- Ccdc88a (coiled coil domain containing 88A)
- Pten (phosphatase and tensin homolog)
- Zdhhc9 (zinc finger, DHHC domain containing 9)
- Grn (granulin)
- Gripap1 (GRIP1 associated protein 1)
- Fgf13 (fibroblast growth factor 13)
- Sipa1l1 (signal-induced proliferation-associated 1 like 1)
- Dyrk1a (dual-specificity tyrosine phosphorylation regulated kinase 1a)
- Dnmt1 (DNA methyltransferase 1)
- Kif3b (kinesin family member 3B)
- Dlgap4 (DLG associated protein 4)
- Slc6a8 (solute carrier family 6 (neurotransmitter transporter, creatine), member 8)
- Hnrnph2 (heterogeneous nuclear ribonucleoprotein H2)
- Foxn1 (forkhead box N1)
- Tet1 (tet methylcytosine dioxygenase 1)
- Hprt1 (hypoxanthine phosphoribosyltransferase 1)
- Ngf (nerve growth factor)
- Iqsec2 (IQ motif and Sec7 domain 2)
- Kif21b (kinesin family member 21B)
- Wwc1 (WW, C2 and coiled-coil domain containing 1)
- Tardbp (TAR DNA binding protein)
- Slc12a5 (solute carrier family 12, member 5)
- Chmp2b (charged multivesicular body protein 2B)
- Tmco1 (transmembrane and coiled-coil domains 1)
- Ythdf1 (YTH N6-methyladenosine RNA binding protein 1)
- Adcy3 (adenylate cyclase 3)
- Marveld1 (MARVEL (membrane-associating) domain containing 1)
- Nedd9 (neural precursor cell expressed, developmentally down-regulated gene 9)
- Atp9a (ATPase, class II, type 9A)
- Brd7 (bromodomain containing 7)
- Sp4 (trans-acting transcription factor 4)
- Phf8 (PHD finger protein 8)
- Tspan7 (tetraspanin 7)
- Clstn2 (calsyntenin 2)
- Stub1 (STIP1 homology and U-Box containing protein 1)
- L2hgdh (L-2-hydroxyglutarate dehydrogenase)
- Eid1 (EP300 interacting inhibitor of differentiation 1)
- Mrpl3 (mitochondrial ribosomal protein L3)
- ARMCX5-GPRASP2
- Hfe (homeostatic iron regulator)
- Ftsj1 (FtsJ RNA 2'-O-methyltransferase 1)
- Nxf2 (nuclear RNA export factor 2)
- Zfp804a (zinc finger protein 804A)
- Dgcr8 (DGCR8, microprocessor complex subunit)
- Dstyk (dual serine/threonine and tyrosine protein kinase)
- Sorcs3 (sortilin-related VPS10 domain containing receptor 3)
- Eml1 (echinoderm microtubule associated protein like 1)
- Nlgn1 (neuroligin 1)
- Trim67 (tripartite motif-containing 67)
- Kdm5c (lysine demethylase 5C)
- Sorl1 (sortilin-related receptor, LDLR class A repeats-containing)
- Trappc9 (trafficking protein particle complex 9)
- Shank3 (SH3 and multiple ankyrin repeat domains 3)
- Ap1s2 (adaptor-related protein complex 1, sigma 2 subunit)
- Prex1 (phosphatidylinositol-3,4,5-trisphosphate-dependent Rac exchange factor 1)
- Lrrc4b (leucine rich repeat containing 4B)
- Supt16 (SPT16, facilitates chromatin remodeling subunit)
- Nlrp6 (NLR family, pyrin domain containing 6)
- Fgf14 (fibroblast growth factor 14)
- Tafa2 (TAFA chemokine like family member 2)
- Nsun5 (NOL1/NOP2/Sun domain family, member 5)
- Tcf4 (transcription factor 4)
- Vcp (valosin containing protein)
- Crbn (cereblon)
- Gnb1 (guanine nucleotide binding protein (G protein), beta 1)
- Fosb (Fos B proto-oncogene, AP-1 transcription factor subunit)
- Immt (inner membrane protein, mitochondrial)
- Adgrb1 (adhesion G protein-coupled receptor B1)
- Btg1 (BTG anti-proliferation factor 1)
- Ptma (prothymosin alpha)
- Dgkh (diacylglycerol kinase, eta)
- Rbfox3 (RNA binding protein, fox-1 homolog (C. elegans) 3)
- Kcnq2 (potassium voltage-gated channel, subfamily Q, member 2)
- Kmt2d (lysine (K)-specific methyltransferase 2D)
- Atp1a3 (ATPase, Na+/K+ transporting, alpha 3 polypeptide)
- Ube2a (ubiquitin-conjugating enzyme E2A)
